superior temporal gyrus development
Rattus norvegicus, Gene Ontology annotations

The process whose specific outcome is the progression of the superior temporal gyrus over time, from its formation to the mature structure. The superior temporal gyrus is a portion of the cerebral cortex that extends from the lateral sulcus to the superior temporal sulcus.

Identifier: GO:0071109
Parent terms: is a animal gross anatomical part developmental process; part of cerebral cortex development
Aspect: biological process
Evidence codes: IEA electronic annotation; ISO sequence orthology

Genes annotated directly (2):
- Cntnap2 (contactin associated protein 2): involved in, IEA; ISO
- Gsk3b (glycogen synthase kinase 3 beta): involved in, ISO
